Organism: Homo sapiens
Source: Harmonizome dataset COSMIC Cell Line Gene CNV Profiles
Set type: cell line
Association: gene-cell line associations by copy number variation of gene across cell lines
Measurement: copy number variation by microarray

High copy number (71):
- MTCH1 (mitochondrial carrier 1)
- PPIL1 (peptidylprolyl isomerase like 1)
- MIR4462 (microRNA 4462)
- MDGA1 (MAM domain containing glycosylphosphatidylinositol anchor 1)
- FGD2 (FYVE, RhoGEF and PH domain containing 2)
- TMEM217 (transmembrane protein 217)
- TBC1D22B (TBC1 domain family member 22B)
- RNF8 (ring finger protein 8)
- CCDC167 (coiled-coil domain containing 167)
- PI16 (peptidase inhibitor 16)
- C6orf89 (chromosome 6 open reading frame 89)
- PIM1 (Pim-1 proto-oncogene, serine/threonine kinase)
- GPC5-AS1 (GPC5 antisense RNA 1)
- LINC00410 (long independently transcribed non-coding RNA 410)
- LINC00379 (long independently transcribed non-coding RNA 379)
- MIR17HG (miR-17-92a-1 cluster host gene)
- MIR19B1 (microRNA 19b-1)
- GPC5 (glypican 5)
- CDC42SE1 (CDC42 small effector 1)
- GABPB2 (GA binding protein transcription factor subunit beta 2)
- SETDB1 (SET domain bifurcated histone lysine methyltransferase 1)
- MLLT11 (MLLT11 transcription factor 7 cofactor)
- C1orf56 (chromosome 1 open reading frame 56)
- CERS2 (ceramide synthase 2)
- SEMA6C (semaphorin 6C)
- ANXA9 (annexin A9)
- MINDY1 (MINDY lysine 48 deubiquitinase 1)
- BNIPL (BCL2 interacting protein like)
- PRUNE1 (prune exopolyphosphatase 1)
- ARNT (aryl hydrocarbon receptor nuclear translocator)
- ENSA (endosulfine alpha)
- TARS2 (threonyl-tRNA synthetase 2, mitochondrial)
- FALEC (focally amplified lncRNA regulator of ECM1)
- GOLPH3L (golgi phosphoprotein 3 like)
- CTSK (cathepsin K)
- HORMAD1 (HORMA domain containing 1)
- CTSS (cathepsin S)
- ECM1 (extracellular matrix protein 1)
- ADAMTSL4 (ADAMTS like 4)
- MCL1 (MCL1 apoptosis regulator, BCL2 family member)
- MIR4257 (microRNA 4257)
- NUDT7 (nudix hydrolase 7)
- VAT1L (vesicle amine transport 1 like)
- CLEC3A (C-type lectin domain family 3 member A)
- WWOX (WW domain containing oxidoreductase)
- SYCE1L (synaptonemal complex central element protein 1 like)
- MON1B (MON1 vesicular trafficking associated B)
- ADAMTS18 (ADAM metallopeptidase with thrombospondin type 1 motif 18)
- MIR4719 (microRNA 4719)
- RUNX2 (RUNX family transcription factor 2)
- FDX1 (ferredoxin 1)
- LINC00353 (long independently transcribed non-coding RNA 353)
- ARHGAP20 (Rho GTPase activating protein 20)
- CNTNAP4 (contactin associated protein family member 4)
- POU2AF2 (POU class 2 homeobox associating factor 2)
- C11orf65 (chromosome 11 open reading frame 65)
- NPAT (nuclear protein, coactivator of histone transcription)
- ZC3H12C (zinc finger CCCH-type containing 12C)
- ATM (ATM serine/threonine kinase)
- C11orf87 (chromosome 11 open reading frame 87)
- EXPH5 (exophilin 5)
- POGLUT3 (protein O-glucosyltransferase 3)
- RDX (radixin)
- MIR4491 (microRNA 4491)
- DDX10 (DEAD-box helicase 10)
- GPR180 (G protein-coupled receptor 180)
- TGDS (TDP-glucose 4,6-dehydratase)
- DCT (dopachrome tautomerase)
- LINC00559 (long independently transcribed non-coding RNA 559)
- MIR622 (microRNA 622)
- GPC6 (glypican 6)

Low copy number (8):
- HPRT1 (hypoxanthine phosphoribosyltransferase 1)
- CPNE5 (copine 5)
- IGHE (immunoglobulin heavy constant epsilon)
- FAM30A (family with sequence similarity 30 member A)
- IGHD (immunoglobulin heavy constant delta)
- LINC00226 (long independently transcribed non-coding RNA 226)
- IGHG1 (immunoglobulin heavy constant gamma 1 (G1m marker))
- ADAM6 (ADAM metallopeptidase domain 6 (pseudogene))

Gene list: U-698-M
disease: lymphoma, B cell (Cell Line Ontology, CLO_0009462)
